# masp2

Organism: Homo sapiens
Source: Harmonizome dataset GeneRIF Biological Term Annotations
Set type: biological term
Association: gene-biological term associations from literature-supported statements describing functions of genes
Measurement: association by literature curation

mannan-binding lectin serine peptidase 2. The Ra-reactive factor (RARF) is a complement-dependent bactericidal factor that binds to the Ra and R2 polysaccharides expressed by certain enterobacteria. Alternate splicing of this gene results in two transcript variants encoding two RARF components that are involved in the mannan-binding lectin pathway of complement activation. The longer isoform is cleaved into two chains which form a heterodimer linked by a disulfide bond. The encoded proteins are members of the trypsin family of peptidases. [provided by RefSeq, Jul 2008] (NCBI Entrez Gene Database, 10747)

Genes (11):
- C4A (complement C4A (Chido/Rodgers blood group))
- C4B (complement C4B (Chido/Rodgers blood group))
- COLEC11 (collectin subfamily member 11)
- FCN1 (ficolin 1)
- FCN2 (ficolin 2)
- FCN3 (ficolin 3)
- MASP1 (MBL associated serine protease 1)
- MASP2 (MBL associated serine protease 2)
- MBL2 (mannose binding lectin 2)
- SERPING1 (serpin family G member 1)
- STAT3 (signal transducer and activator of transcription 3)
